Compound: MOFEGILINE
Species: Homo sapiens
Database: Probes & Drugs

Targets (4):
- MAOA (monoamine oxidase A): biochemical pActivity 5.96
- MAOB (monoamine oxidase B): inhibitor, modulator; biochemical pActivity 8.15
- AOC3 (amine oxidase copper containing 3): inhibitor; biochemical pActivity 7.74; cellular pActivity 4.72
- AOC2 (amine oxidase copper containing 2): biochemical pActivity 8.0
